Organism: Homo sapiens
Source: Human Phenotype Ontology gene annotations

Genes with this phenotype in their diseases (4):
- CHRNG (cholinergic receptor nicotinic gamma subunit): lethal multiple pterygium syndrome (OMIM:253290)
- CHRNA1 (cholinergic receptor nicotinic alpha 1 subunit): lethal multiple pterygium syndrome (OMIM:253290)
- TRPV4 (transient receptor potential cation channel subfamily V member 4): scapuloperoneal spinal muscular atrophy, autosomal dominant (OMIM:181405)
- CHRND (cholinergic receptor nicotinic delta subunit): lethal multiple pterygium syndrome (OMIM:253290)

Phenotype: Amyoplasia
Congenital lack of development of the muscles, which are then replaced by a mixture of dense fat and fibrous tissue.
Identifier: HP:0003634
Synonyms: Absent muscles since birth; Congenital absence of muscles
Parent terms: is a Aplasia of the musculature
